Gene list: SKM-1
Species: Homo sapiens
Database: Harmonizome dataset COSMIC Cell Line Gene Mutation Profiles
Set type: cell line
Association: gene-cell line associations by mutation of gene in cell line
Measurement: gene mutation by data aggregation

Genes (548):
VWA3A, ZNF160, FCGR3A, ARL3, SLC16A3, CST11, MYH7, CFTR, TP73, CUL7, IL13RA1, MUC17, ELMOD1, RBFOX1, TNFRSF21, DOP1A, SPAG1, ZDHHC11, BSN, SMARCAD1, OR4A15, INSC, PCDHB7, ZNF273, ABHD2,
PTCH1, CYP2A6, STAU2, TRIM36, PLA2R1, FAM120B, CYP21A2, ZHX2, HEG1, SPSB2, SNED1, EXOC1, WDFY4, CACNA1A, ZFR, DDX11, SLC18A1, TRIM17, DPPA5, TEX10, AKAP6, CERT1, SPTBN5, NCAPH2, R3HDML,
FPGS, GOLGA8H, SPINK13, KIAA1671, BCORL1, SPEN, TNPO1, CWC25, CES2, ACOT8, INVS, ARF5, SYT1, PDLIM1, NSUN5, GRK5, LRP6, RNF168, RSPO4, ABCC11, CNTLN, PELI2, TICAM1, LAMB4, UBE2O,
ATXN2L, AGRN, TM4SF19, SIPA1L3, PCDH17, CFHR2, KCNK6, SLC49A3, B3GALNT2, BCAS3, MCM3AP, BDP1, COL7A1, MAP9, CBFA2T3, RECQL4, TPH1, DST, EPHA2, PKD1, COL4A2, RPS6KC1, PTPRB, CD33, ZSWIM5,
SEC24C, RBM6, KRTAP13-1, LRIG2, RIOK3, TUBAL3, ZFYVE19, CAPSL, HLA-C, NGEF, DGKQ, FASN, PADI4, SLC22A13, CCL4L1, PROM2, ANKRD11, FBXW7, EZH2, ATP2A1, FNIP2, UVSSA, CCDC141, CXCL16, RILPL2,
FAT3, STYXL1, TRIM34, FZD6, RSPH3, GPR18, KRT23, OR5AN1, FANCG, SLC32A1, USF3, ZNF569, SIDT2, RFX7, OR4D1, NEB, DNAH10, TP53, OR1L3, ZNF564, HYDIN, LRRC42, EVC2, PDP2, MED12L,
OR9G1, XRCC1, SRSF2, CLDN2, FAT1, CEBPG, SPI1, POTEI, MLLT10, FNTB, CHCHD5, TRIP13, GRK1, SCUBE1, EPPK1, IL18RAP, BSCL2, MAST2, IFNL2, ROPN1L, GPR179, ANKRA2, CPAP, CD38, SPTA1,
ZNF341, ARHGAP19, ZNF573, RNF214, MAP2K3, ACSF3, SPSB3, SEMA4B, HRNR, ZNFX1, CCDC78, UNC5D, OTUD7B, CCDC57, KCNA4, ADCY10, BACH1, SLTM, FZD4, CIITA, CELF1, MEGF9, SYNM, TMEM106A, TFCP2L1,
KSR1, PTCD3, SAMD9, LAMC3, FOXI2, PTBP1, PISD, SGMS1, CPEB3, CCNB1, MUC4, CPVL, GIGYF2, SLC4A9, C1QB, SLC26A3, MAP3K20, USP9X, TEX13A, FBXL18, PCYT2, MUC5B, ASXL1, FANCD2, SDK2,
OCM2, NBEAL1, APOL6, TRPM6, OTOA, ZNF568, GABRD, MSH2, ARHGAP28, DDX54, DZIP3, IGF2R, MEI1, KHDRBS1, SLC9A6, NIPAL4, PCDHA12, NCOR2, GRIK4, CLP1, ROCK1, PAM, RICTOR, USP24, POU2F1,
PDE4DIP, SGSM2, NF2, PLSCR2, SORBS1, HPX, STAC3, WWC1, RNF19A, CCR5, MXRA5, CAV1, CSTF2T, KRAS, MFSD8, HMX3, ATP2A3, ZNF737, TRIM46, GREB1L, SYNE1, SLC6A4, CRYGB, HERC6, TSSC4,
NECAB3, LRP2, GSTK1, FRMD4B, SERPINA9, DOLK, DSCAM, SCN5A, SKIC3, SRP72, ZNF479, CX3CL1, BRD9, PLEKHD1, NEURL1, NISCH, MUC12, EVPL, SPECC1, CEP76, VEPH1, PRB2, SPTLC1, FOXC1, PRAMEF1,
CHAMP1, DIAPH3, JMJD8, KIFC3, MGAM, SPTBN2, GOLGA5, AHNAK, ZFHX3, ADAMTS15, SH2D4B, MYO1F, SACK1C, SYNE2, ERCC6L, MYO7A, COL5A2, STEAP1B, NLGN4X, CCDC154, DCC, PXDNL, MCM3, LAMB3, PCDHA2,
ZDBF2, CLDN17, SHANK1, NRCAM, GRM7, RPL3L, YEATS2, UBR4, SHANK2-AS3, CCDC160, SAAL1, GDF10, DTNBP1, DISC1, ADGRF5, VPS13A, USP19, ITGB5, PPFIA2, DLGAP4, LMTK1, ALDH1L2, SULT2B1, MAGI1, ZNF592,
PCNX3, PPIG, DHRS12, VRK3, SLC5A11, PCDH18, PDSS2, CFH, C5, USH2A, ASB15, DPH2, SLC25A41, SEPTIN14, CUL9, RNF17, PCDHB15, LCA5L, SHISA6, MCU, PTPN14, MUC5AC, PKHD1L1, HMGCS2, UGT2B10,
ANKRD55, MAGEB1, PCDHA1, BANK1, ZNF793, MYOZ3, SLC47A1, ALPG, CCDC157, TSPYL2, PTPRK, SFTPB, ZNF391, TRIM16, NOTCH4, MAPK4, ASL, POTED, PLXNB2, PCDHB8, BTBD8, ANKRD27, TPBG, GUCY2C, JAG1,
BBS9, COL18A1, ZNF394, RELN, SUPT3H, SLC16A11, KRTAP5-8, SMCR8, FAM81B, BRWD3, JCAD, SHLD2, IGFN1, ZNF678, TAS1R3, SLC7A11, HERC3, ZNF69, ASAP3, RNH1, ENO4, SLC44A5, POLD3, NRP1, RPGRIP1L,
GRINA, LTBP3, CPS1, VN2R1P, STAG2, FREM2, ITK, CDH12, ANKRD36, CSPG5, GPR37L1, INO80, ADAP1, H3-3B, ZC2HC1C, KIAA0319L, BAIAP3, AAMP, NYAP2, PCDHB18P, RSRC1, HELQ, PI4KA, ZNF707, SLC25A34,
OGDHL, MYO18B, RAPGEF6, IL17RA, KLF11, RAG1, ADGRE3, GLIS3, LRRC30, GASK1A, SLC38A12, CSMD1, ZP4, SF1, GRID2IP, SMARCA1, SNAP47, PRNP, TMCO6, LACTB2, BAHCC1, PRKCE, KRT73, ARMC6, OR2L13,
CD276, MAST4, AGFG1, ENPP5, TET2, SMG7, KIF18B, EFHC1, INS-IGF2, FLG, TTC13, OR51G2, SERPINA11, PCNT, AIPL1, GNAT1, MSR1, BAIAP2L1, COG5, TBC1D14, IFT74, NPEPPS, SPTAN1, PRAMEF2, FGD2,
RBMX, TPTE, BCOR, OBSCN, PARP2, AKAP13, SPMIP8, GFOD1, ANO7, CSTF2, ZNF28, FRAS1, MAP6, FCGR1BP, MASP1, TNN, ATPAF2, ARFGEF3, BCLAF1, CNDP1, BTNL2, MANEAL, PCGF3, SPON1, OR5D3,
ABI3BP, GSTM5, IL12RB1, UNC80, RIPK2, SIPA1L2, TUBGCP6, TTN, KCNK5, OSR1, PMEL, ARHGEF10, STON1-GTF2A1L, PKHD1, ROCK2, TRIM6-TRIM34, CPSF3, TNS1, POLR1E, ADCY2, MCM6, KIF1B, CLSPN
